# KCNK4 IDG ionchannel ARCHS4 coexpression

Organism: Homo sapiens
Source: Enrichr library ARCHS4 IDG Coexp
Set type: genes whose expression correlates most with the named gene across public RNA-seq samples
Resource: http://amp.pharm.mssm.edu/archs4

Genes (299):
AC005042.2, AC008264.4, AC141586.5, ACSL6, ADAM11, ADGRB2, ADORA1, AIFM3, AK5, ALKBH3, ANKRD20A1, ANKRD34A, APBA1, APBA2, APLP1, ARHGDIG, ASIC2, ASPNAT, ATL1, ATP13A2, ATP1A3, ATP2B2, ATP6V0A1, ATP6V0E2, B4GAT1,
BFSP1, BMERB1, BNIP3P18, BRINP1, BRSK1, BRSK2, C11orf87, C15orf62, CA11, CABP1, CACNA1B, CADM3, CALM3, CALY, CAMK1D, CAMK2A, CAMK2B, CAMK2N1, CAMTA1, CASKIN1, CCDC184, CCDC92, CCK, CDIP1, CDK5R2,
CDKN2D, CELF4, CEND1, CENPVL1, CHD5, CHODL, CHRM1, CHST1, CLEC2L, CLIP3, CLSTN1, CNRIP1, CNTNAP1, CPLX1, CPLX2, CPNE6, CTD-2666L21.1, CTXN2, DDN, DIRAS1, DIRAS2, DLG4, DNAJB2, DNM1, DOCK3,
DYNC1I1, DYNLT2, EHD3, ELOCP2, ENO2, ENTREP2, EPB41L1, FAIM2, FAM131B, FAM163B, FAM177B, FBLL1, FBXO2, FBXO44, FCRLB, FGF9, FNDC10, FXYD7, GALNT17, GALNT8, GDI1, GNAO1, GPC2, GRIN1, GXYLT1P6,
H2BC8, H4C8, HAPLN4, HCN2, HLA-W, HNRNPA1P72, HPCA, HPCAL4, HSBP1L1, HSP90AB6P, HTR2A, IKZF4, INPP5F, JAKMIP3, JPH3, JPH4, KAZN, KCNA1, KCNH3, KCNJ4, KCNJ9, KCNK15, KCNK9, KCNQ2, KCNT1,
KCTD4, KIAA0513, KIF1A, KIF3C, KIF5A, KIFAP3, KLC2, KNDC1, KRT18P57, LGI3, LMO4, LMTK3, LRTM2, LSAMP, LYNX1, MAP1A, MAP1LC3A, MAP7D2, MAPK8IP1, MAPK8IP2, MAPRE3, MAPT, MGAT3, MICD, MT3,
MTRNR2L3, NACAD, NALF1, NAP1L2, NCDN, NCS1, NDRG4, NEFH, NEFHP1, NEFL, NGEF, NKAIN2, NPTXR, NRGN, NUDT16, NYAP1, OLFM1, OR2B6, PABPC1P7, PACSIN1, PCBP2P1, PCSK1N, PDXP, PDZD4, PEBP1,
PEBP1P2, PGBD5, PGBDF, PHF24, PHYHIP, PIANP, PIGFP1, PIGZ, PIP5K1C, PITX3, PNMA3, PNMA8A, PNMA8B, PPP2R2C, PPP2R5B, PRDM6, PRKAR1B, PRRT2, PSD, RAB3A, RAB6B, RALYL, RAPGEF4, RBFOX1, RCAN2,
REEP1, RIMS3, RIPPLY2, RNF157, RNF208, RP1-34B20.4, RP11-141O19.1, RP11-164H5.1, RP11-298C3.2, RP11-32B5.1, RP11-365H23.1, RP11-434I12.5, RP11-482L11.1, RP11-681L4.2, RP11-810K23.10, RP11-977G19.10, RP13-93L13.1, RP3-468K18.7, RP3-477O4.5, RP5-1187M17.10, RPH3A, RPL22P19, RPS18P1, RTN1, RUFY3,
RUNDC3A, SAMD14, SCAMP5, SCN1B, SCN4B, SCN8A, SEPTIN5, SEZ6L2, SHC2, SHISA6, SHISA7, SLC12A5, SLC17A7, SLC18A3, SLC35D3, SLC45A1, SLC4A3, SLC5A7, SLC6A17, SLC6A7, SLC8A2, SMIM10L2A, SMIM10L2B, SNCB, SNCG,
SNPH, SOHLH1, SPDYE1, SPTBN4, SRCIN1, STMN2, STMN3, STX1A, STX1B, STXBP1, SULT4A1, SV2B, SV2C, SYN1, SYN2, SYNGR1, SYNGR3, SYP, SYT2, SYT3, TERF2IP, TLCD3B, TMEM130, TMEM151A, TMEM151B,
TMEM179, TMEM233, TMEM59L, TOM1L2, TPPP, TRIM3, TRIM69, TSPAN7, TSPYL4, TTBK1, TUBB2A, TUBB3P1, TUBB4A, U91328.2, UNC13A, UNC5A, USP8P1, VAMP1, VAMP2, VSNL1, VWA5B2, YARS2, YWHAH, ZKSCAN3
